Organism: Schizosaccharomyces pombe
Source: Gene Ontology annotations
Aspect: molecular function
Evidence codes: TAS traceable author statement

Genes annotated directly (1):
- bgs4: enables, TAS PMID:34959732

GO term: branched 1,3-beta-D-glucan synthase activity
Catalysis of the reaction: UDP-glucose + [(1->3)-beta-D-glucosyl](n) = UDP + a branched [(1->3)-beta-D-glucosyl](n+1).
Identifier: GO:0140752
Parent terms: is a 1,3-beta-D-glucan synthase activity
